Organism: Homo sapiens
Source: miEAA, miRTarBase mature

microRNAs (42):
- hsa-miR-3609
- hsa-miR-621
- hsa-miR-4712-3p
- hsa-miR-449c-3p
- hsa-miR-5590-3p
- hsa-miR-4659b-3p
- hsa-miR-4796-3p
- hsa-miR-7-2-3p
- hsa-miR-1251-3p
- hsa-miR-95-5p
- hsa-miR-143-5p
- hsa-miR-20b-5p
- hsa-miR-96-5p
- hsa-miR-618
- hsa-miR-539-5p
- hsa-miR-20a-5p
- hsa-miR-106a-5p
- hsa-miR-4705
- hsa-miR-548ah-5p
- hsa-miR-17-5p
- hsa-miR-568
- hsa-miR-2113
- hsa-miR-382-5p
- hsa-miR-744-5p
- hsa-miR-1257
- hsa-miR-6875-3p
- hsa-miR-7-1-3p
- hsa-miR-552-5p
- hsa-miR-4328
- hsa-miR-3944-5p
- hsa-miR-106b-5p
- hsa-miR-4659a-3p
- hsa-miR-93-5p
- hsa-miR-495-5p
- hsa-miR-495-3p
- hsa-miR-2355-5p
- hsa-miR-526b-3p
- hsa-miR-590-3p
- hsa-miR-302c-5p
- hsa-miR-5688
- hsa-miR-142-5p
- hsa-miR-519d-3p

microRNA set: SLC25A46
